Joubert syndrome 24
Homo sapiens, GenCC gene-disease validity submissions

Identifier: MONDO:0014724

Genes (1):
- TCTN2 (tectonic family member 2): moderate (autosomal recessive, Ambry Genetics); definitive (autosomal recessive, ClinGen) PMID:21462283 PMID:21565611; strong (autosomal recessive, Labcorp Genetics (formerly Invitae)) PMID:21565611; strong (autosomal recessive, PanelApp Australia) PMID:21462283 PMID:21565611; 2 more
